Gene set: PMC9691391-7945884.f3.pdf-141-ENSG00000198597 ZNF536
Species: Homo sapiens
Database: Enrichr library Rummagene transcription factors
Study: PMC9691391
Set type: gene sets mined from supplementary tables of open-access papers
Resource: https://rummagene.com/

Genes (41):
TPM1, COX6B1, PKIB, MOB2, MKRN2, CACNG7, PRPF18, POLD4, LAT2, S100A9, CTSL, UBA52, HUWE1, DCST2, TSPAN14, METTL5, ANO10, ACVRL1, MSMO1, ZNF513, OSTC, DCAF4, CTSV, FOXO3, LDHB,
PABPC4L, DCAF4L2, PEMT, BCAN, LACTB2, DCAF4L1, BEND3, CCDC137, TBC1D5, AFMID, ASTE1, EXOC6, SMCR8, NAXE, CEP70, ANKRD10
